amine transport
Aspergillus nidulans FGSC A4, Gene Ontology annotations

The directed movement of amines, including polyamines, organic compounds containing one or more amino groups, into, out of or within a cell, or between cells, by means of some agent such as a transporter or pore.

Identifier: GO:0015837
Parent terms: is a nitrogen compound transport
Aspect: biological process
Evidence codes: IBA biological aspect of ancestor; IEA electronic annotation

Genes annotated directly (1):
- ANIA_02707 (uncharacterized protein): involved in, IBA; IEA
